# cellular response to carbon monoxide

Organism: Rattus norvegicus
Source: Gene Ontology annotations
Aspect: biological process
Evidence codes: IEP expression pattern

Any process that results in a change in state or activity of a cell (in terms of movement, secretion, enzyme production, gene expression, etc.) as a result of a carbon monoxide (CO) stimulus.

Genes annotated directly (2):
- Dnm2 (dynamin 2): involved in, IEP PMID:25100282
- Hif1a (hypoxia inducible factor 1 subunit alpha): involved in, IEP PMID:17475674

Identifier: GO:0071245
Parent terms: is a response to carbon monoxide; is a cellular response to oxygen-containing compound
